CTGYNNCTYTAA UNKNOWN
Homo sapiens, Enrichr library Genome Browser PWMs

Set type: genes with a predicted binding motif of a transcription factor near the promoter
Resource: http://hgdownload.cse.ucsc.edu/goldenPath/hg18/database/

Genes (90):
- ABI1 (abl interactor 1)
- ADAMTS5 (ADAM metallopeptidase with thrombospondin type 1 motif 5)
- ADRB3 (adrenoceptor beta 3)
- AICDA (activation induced cytidine deaminase)
- ATOH8 (atonal bHLH transcription factor 8)
- BCL11A (BCL11 transcription factor A)
- BRPF1 (bromodomain and PHD finger containing 1)
- BTBD3 (BTB domain containing 3)
- CDC14A (cell division cycle 14A)
- CDK15 (cyclin dependent kinase 15)
- CERCAM (cerebral endothelial cell adhesion molecule)
- CLN3 (CLN3 lysosomal/endosomal transmembrane protein, battenin)
- CYP2W1 (cytochrome P450 family 2 subfamily W member 1)
- DAB2IP (DAB2 interacting protein)
- DGLUCY (D-glutamate cyclase)
- DLG3 (discs large MAGUK scaffold protein 3)
- DPF3 (double PHD fingers 3)
- DSCAM (DS cell adhesion molecule)
- ELAVL2 (ELAV like RNA binding protein 2)
- EPHA1 (EPH receptor A1)
- ERRFI1 (ERBB receptor feedback inhibitor 1)
- FXYD3 (FXYD domain containing ion transport regulator 3)
- GDAP1L1 (ganglioside induced differentiation associated protein 1 like 1)
- GIMAP1 (GTPase, IMAP family member 1)
- GIMAP7 (GTPase, IMAP family member 7)
- GJC1 (gap junction protein gamma 1)
- GPR158 (G protein-coupled receptor 158)
- HDLBP (high density lipoprotein binding protein)
- HIS1
- HIVEP3 (HIVEP zinc finger 3)
- INPPL1 (inositol polyphosphate phosphatase like 1)
- IRAG1 (inositol 1,4,5-triphosphate receptor associated 1)
- IRAK4 (interleukin 1 receptor associated kinase 4)
- ITGA3 (integrin subunit alpha 3)
- IVNS1ABP (influenza virus NS1A binding protein)
- JPH4 (junctophilin 4)
- KCNN2 (potassium calcium-activated channel subfamily N member 2)
- KLC4 (kinesin light chain 4)
- KLHL25 (kelch like family member 25)
- KRT222 (keratin 222)
- KTN1 (kinectin 1)
- LDB2 (LIM domain binding 2)
- LIG3 (DNA ligase 3)
- LIN28A (lin-28 RNA binding posttranscriptional regulator A)
- LMBR1L (limb development membrane protein 1 like)
- LOC134548
- LOC151963
- LOC387758
- LRRTM4 (leucine rich repeat transmembrane neuronal 4)
- MECOM (MDS1 and EVI1 complex locus)
- MEF2D (myocyte enhancer factor 2D)
- MFRP (membrane frizzled-related protein)
- MRPL2 (mitochondrial ribosomal protein L2)
- MSI2 (musashi RNA binding protein 2)
- NEUROD6 (neuronal differentiation 6)
- NLGN2 (neuroligin 2)
- NR3C2 (nuclear receptor subfamily 3 group C member 2)
- NRP2 (neuropilin 2)
- ONECUT2 (one cut homeobox 2)
- OSR2 (odd-skipped related transciption factor 2)
- OTUB2 (OTU deubiquitinase, ubiquitin aldehyde binding 2)
- PDPN (podoplanin)
- PELI2 (pellino E3 ubiquitin protein ligase family member 2)
- PEX5L (peroxisomal biogenesis factor 5 like)
- PHOX2B (paired like homeobox 2B)
- PLAG1 (PLAG1 zinc finger)
- PLP1 (proteolipid protein 1)
- PLXDC2 (plexin domain containing 2)
- PMP22 (peripheral myelin protein 22)
- POLR1G (RNA polymerase I subunit G)
- PRDM1 (PR/SET domain 1)
- PRPH (peripherin)
- PTMA (prothymosin alpha)
- PUS7L (pseudouridine synthase 7 like)
- QRICH1 (glutamine rich 1)
- RC3
- SLC39A5 (solute carrier family 39 member 5)
- SLC8B1 (solute carrier family 8 member B1)
- SMG5 (SMG5 nonsense mediated mRNA decay factor)
- SSBP3 (single stranded DNA binding protein 3)
- STAG3 (STAG3 cohesin complex component)
- TBCC (tubulin folding cofactor C)
- TIP39
- TMEM126B (transmembrane protein 126B)
- TMEM79 (transmembrane protein 79)
- TRPV6 (transient receptor potential cation channel subfamily V member 6)
- TUG1 (taurine up-regulated 1)
- TXNDC12 (thioredoxin domain containing 12)
- ZBTB22 (zinc finger and BTB domain containing 22)
- ZNF462 (zinc finger protein 462)
